Organism: Homo sapiens
Source: miEAA, miRTarBase mature

microRNAs (4):
- hsa-miR-124-3p
- hsa-miR-130a-3p
- hsa-miR-205-5p
- hsa-miR-375-3p

microRNA set: STK38L
